Structure: roof plate rhombomere 6
Species: Danio rerio
Database: Alliance of Genome Resources curated wild-type expression
Description: Roof plate that is part of rhombomere 6.
Identifier: ZFA:0000825
Parent terms: is a anatomical entity; is a portion of tissue; part of rhombomere 6; part of roof plate rhombomere region
Aspect: zebrafish anatomy

Genes expressed here (1):
- wnt1 (wingless-type MMTV integration site family, member 1): (Pharyngula:Prim-5, RNA in situ) PMID:15659486
